# Rb-E2F complex

Organism: Homo sapiens
Source: miEAA, miRPathDB GO Cellular component mature

microRNAs (3):
hsa-miR-23b-3p, hsa-miR-130b-3p, hsa-miR-21-5p
